# Parkinson's disease 8

Organism: Drosophila melanogaster
Source: Alliance of Genome Resources disease annotations

A late onset Parkinson's disease that has material basis in heterozygous mutation in the LRRK2 gene, which encodes leucine rich repeat kinase 2 (dardarin), on chromosome 12q12.

Associated genes (1):
- Lrrk (Leucine-rich repeat kinase): implicated, CEA (Lrrk<ex1>) PMID:17498648; CEA (Lrrk<ex1>) PMID:32116655; CEA (Lrrk<ex1>) PMID:38540694; 18 more

Shown not to apply (1):
- Lrrk : not implicated, CEA (P{UAS-Lrrk.RC}unspecified) PMID:17498648

Identifier: DOID:0060371
Synonyms: autosomal dominant Parkinson's disease 8; autosomal dominant Parkinson disease 8; LRRK2-RELATED CONDITION; PARK8; Parkinson disease 8
Parent terms: is a autosomal dominant disease; is a late onset Parkinson's disease
